Organism: Homo sapiens
Source: Enrichr library CellMarker Augmented 2021
Set type: marker genes of a cell type
Resource: http://biocc.hrbmu.edu.cn/CellMarker/

Genes (20):
ACTA1, CASP3, CD34, CD44, CD9, CSPG4, CXCR4, FUT4, KDR, KIT, NANOG, NCAM1, NES, PAX7, PROM1, RUNX1, SMTN, THY1, VCAM1, VIM

Gene list: Stem cell:Muscle
